Organism: Danio rerio
Source: ZFIN single-gene phenotypes, by affected structure or process
Aspect: zebrafish anatomy

Genes whose perturbation gives this phenotype (2):
- efemp1 (EGF-like fibulin extracellular matrix protein 1): (bone tissue protruding) efemp1<ulg074/ulg074> (AB) ZDB-PUB-240111-10; (decreased distance vertebra 8) efemp1<ulg074/ulg074> (AB) ZDB-PUB-240111-10
- gja1b (gap junction protein alpha 1b): (decreased length) gja1b<tl28d/+> ZDB-PUB-160430-1

Phenotype: vertebra 7
Vertebra that is posteriorly adjacent to vertebra 6.
Identifier: ZFA:0005349
Parent terms: is a non-Weberian precaudal vertebra
